Organism: Homo sapiens
Source: DisGeNET, all sources
Class: Disease or Syndrome

Score 0.3 or more (3):
TNFSF11, MMP9, CXCL12

Score 0.1 to 0.3 (12):
MMP2, IL1A, IL1B, IL4, IL6, CXCL8, IL10, MMP1, TLR2, TLR4, TNF, VDR

Score below 0.1, mostly text-mined (272):
IL17A, DEFB1, IFNG, TNFRSF11B, CD14, PTGS2, TGFB1, CRP, IL1RN, IL18, MMP3, TIMP1, BTF3P11, IL2, MT-CO2, NR1I2, IL17F, NLRP3, MTCO2P12, AGER, CCR5, ESR1, F2RL1, ICAM1, IL13,
LTA, MMP8, TIMP2, NIN, SLC52A1, IL33, ADAM8, APEX1, STS, CASP1, CASP3, CTLA4, ACE, DEFB4A, EDN1, ADGRE1, FCGR2A, HLA-DRB1, IL4R, LEP, MPO, SERPINE1, RBP4, CCL2, SELE,
GCFC2, TCN1, VCAM1, AP3B2, HAP1, AIM2, PYCARD, FOXP3, SOST, RETN, LXN, LIN28A, BRINP3, MIR146A, CDKN2B-AS1, ACACA, AGT, AGTR1, AHSG, APOE, KLK3, AQP3, AZU1, BDNF, BMP2,
BPI, C4A, C4B, MPPED1, CAMP, CASP8, CD1A, CD4, CD19, CD38, CD59, CD68, CDKN2A, CDKN2B, CDSN, CLU, COL1A1, COL17A1, CSF1, CSF2, CTSD, CUX1, CYMD, DECR1, EGF,
EGFR, ELANE, ELAVL2, ERCC2, ESR2, F2R, FAP, FCGR2B, FOXO1, FLT1, FN1, GAD1, GC, CXCR3, GPX1, GRN, HGD, HGF, HGFAC, HIF1A, HLA-A, HLA-B, HLA-DRB3, HMGB1, IFI16,
IFNGR2, IGF1, IGHA1, IGHG3, IL2RA, IL3RA, IL5, IL6R, IL6ST, IL12A, IL12B, IL12RB2, INPP5D, KCNK1, KCNQ1, KDR, LTF, MBL2, MEFV, MICB, MMP12, MUC7, NFYA, GNE, NOS2,
NOS3, NPY, OSM, PRDX1, PF4, PIK3CA, PIK3CB, PIK3CD, PIK3CG, PLAG1, PLG, SERPINF2, PPARG, PROS1, PTGDS, PTX3, MOK, REN, S100A8, SFTPD, SOD2, ABCC8, TAGLN, PRDX2, NR2F2,
TGM1, TGM2, TGM3, THRB, TIMP3, TNFRSF1B, VEGFA, VTN, WNT5A, IL1R2, CXCR4, CP20, SOCS1, RIPK2, SIGLEC5, TNFRSF11A, TNFRSF10C, PGLYRP1, SMC3, IL32, CD163, CNOT8, ADIPOQ, NCR2, NPEPPS,
CXCL14, BMS1, SLC23A2, SLC23A1, BCL2L11, EDIL3, LRPPRC, EBI3, POP1, IL24, RIPK3, ITGA11, DKK1, SIRT1, KRT23, IL37, PSAT1, TBX21, MZB1, IL23A, TLR9, FBLIM1, QPCTL, THNSL2, SLC50A1,
GOPC, SEMA6A, BEGAIN, HAMP, ZNF410, POPDC2, NOD2, IFIH1, ARHGEF28, MMP28, SLC52A2, FBXO38, NDEL1, NLRC5, ABCC11, UBE3D, UCN2, UCN3, MRGPRX2, WHAMM, RBM45, DEFB104A, ABHD12B, PWAR1, PYDC2,
DAB2IP, ZNF675, MLKL, IFNL3, MALAT1, AMTN, GTF2H5, MIR125A, MIR142, MIR144, MIR155, MIR375, MIR381, DEFB104B, MIR499A, C20orf181, DEFB4B, MIR1226, MIR3609, MIR3652, FGD5-AS1, MIR499B

Disease: Chronic Periodontitis
UMLS: C0266929
